Endosulfan
Homo sapiens, Harmonizome dataset CTD Gene-Chemical Interactions

A cyclic sulfite ester that is 1,5,5a,6,9,9a-hexahydro-6,9-methano-2,4,3-benzodioxathiepine 3-oxide substituted by chloro groups at positions 6, 7, 8, 9, 10 and 10. (Chemical Entities of Biological Interest Ontology, CHEBI_4791)

Link: http://ctdbase.org/detail.go?type=chem&acc=D004726
Set type: chemical
Association: gene-chemical associations by manual literature curation
Measurement: association by literature curation

Genes (82):
HSPB1, GABRB3, HSPA5, SNAI1, ABCG2, CTNNB1, HSD3B1, CR2, ESR2, MAPK3, PGR, MAPK1, ABCB1, PTGS2, LIF, TNF, MYC, ESR1, GSK3B, SERPINE1, FN1, JUN, CDH1, NFKBIA, CYP1A1,
CYP3A4, GGT1, COL1A1, GSR, BCL2L1, NR1I2, NFKB1, SLC6A3, SNAI2, HOXA1, SORD, GPT, CAT, HSP90B1, STAT3, ACHE, CEBPB, AKT1, CYP2B6, ROCK1, GPX1, GOT1, NR1I3, PTK2B, BCL2,
MAP2K1, GABRB1, CASP3, TSHB, GH1, BAX, GJA1, IL6, AR, G6PD, CREB1, ABCC2, PLAT, SLC22A1, PTK2, CCND1, ACTA2, MAPK14, RELA, SI, VIM, FOS, CYP19A1, MAP2K2, LEF1,
CASP7, LHB, IL1B, CYP3A5, GABRR1, PRL, RAF1
